# chorioretinitis

Organism: Danio rerio
Source: Alliance of Genome Resources disease annotations
Evidence codes: IEA electronic annotation

Inflammation of the choroid in which the sensory retina becomes edematous and opaque. The inflammatory cells and exudate may burst through the sensory retina to cloud the vitreous body.

Associated genes (7):
- col2a1a (collagen, type II, alpha 1a): implicated via orthology, IEA based on COL2A1 (Hsa)
- il10 (interleukin 10): implicated via orthology, IEA based on IL10 (Hsa)
- col2a1b (collagen, type II, alpha 1b): implicated via orthology, IEA based on COL2A1 (Hsa)
- il6 (interleukin 6 (interferon, beta 2)): implicated via orthology, IEA based on IL6 (Hsa)
- cxcl8a (C-X-C motif chemokine ligand 8a): marker via orthology, IEA based on CXCL8 (Hsa)
- cxcl8b.1 (C-X-C motif chemokine ligand 8b, tandem duplicate 1): marker via orthology, IEA based on CXCL8 (Hsa)
- cxcl8b.3 (C-X-C motif chemokine ligand 8b, tandem duplicate 3): marker via orthology, IEA based on CXCL8 (Hsa)

Further genes annotated to more specific terms (8):
- mhc1uba (major histocompatibility complex class I UBA)
- mhc1uma (major histocompatibility complex class I UMA)
- mhc1zba (major histocompatibility complex class I ZBA)
- mhc1zca (major histocompatibility complex class I ZCA)
- mhc1zda (major histocompatibility complex class I ZDA)
- mhc1zea (major histocompatibility complex class I ZEA)
- mhc1zfa (major histocompatibility complex class I ZFA)
- mhc1zja (major histocompatibility complex class I ZJA)

Identifier: DOID:8886
Synonyms: Chorioretinitides; Choroidoretinitis; Retinochoroiditis
Parent terms: is a choroiditis; is a retinitis
Child terms with annotated genes: birdshot chorioretinopathy (8)
